# ZNF260 (zinc finger protein 260)

Organism: Homo sapiens
Source: ChEA3 tissue library, retina
Content: genes co-expressed with the factor in samples of this tissue

Co-expressed genes (300):
C21orf91, ZNF781, ZNF708, ZNF146, ZNF737, ZFP30, ZNF180, ZNF607, ZNF627, ZNF461, ZNF112, ZNF227, TTC3, ZNF491, ZNF253, PAXBP1, GABPA, ZNF417, ZNF443, IREB2, ZNF841, PAFAH1B1, ZNF550, ZNF24, ZNF606,
ZFP1, ZNF776, MBTD1, KDM6A, ZNF551, SS18L1, LTN1, ZNF404, SMAD4, ZNF160, ZNF420, ZNF134, DPY19L3, ZNF254, MMD, MIS12, POLI, LRCH2, RBMX, YPEL1, ZNF154, ZIK1, ZNF682, ZNF763, BRWD3,
ZNF507, VEZF1, RBM39, GDPD1, ZNF211, CH17-258A22.4, ZNF738, RP11-255H23.2, SPAG9, VN1R108P, HMGN1, CEP95, ZNF711, MIB1, WSB1, GOLGA6L9, OFD1, TMEM170A, COIL, UBA2, ADNP, NUDT21, TRAPPC13P1, ZNF833P, ZNF610,
RP11-835E18.4, ZNF565, SMIM17, ZNF397, DDX5, ZFP90, LRRC37B, INSM1, CARD8, SPIN3, NINL, RAB28P5, ZNF286A, CCP110, MSI2, ZIC3, ZNF175, SKA2, ZNF770, PIAS1, RNMT, RP11-242D8.2, ZMAT1, ZNF136, CBX1,
SCML2, ZNF20, SON, ZNF846, ZNF137P, RP5-981L23.2, NRIP1, ELP2, RHOT1, ZNF45, CRKL, ZNF586, ZNF69, MORC3, ZNF43, RP11-15H20.8, ZNF594, NUDT11, DDX17, ZNF222, TCEAL7, GSE1, CTDSPL2, CTC-325H20.7, CECR2,
SCML2P2, PPM1D, ZNF664, ZNF350, MSL1, SCARB2, CTPS2, ZBTB33, H3-3A, PRPSAP2, SLC25A36, VN1R83P, THOC1, FEM1B, RIOK3, RPL21P3, MYEF2, DCAF7, DLG3, SUGP2, RAB11FIP1P1, ZBTB26, ZNF304, HNRNPA3, UBXN7,
SMARCE1, ZSCAN29, ULK2, RBBP9, FMR1, ZNF532, RNF138, SRSF6, RP11-266L9.6, SYNRG, RP4-669P10.19, HSDL1, EIF4A2, ZNF558, ZNF790, ATRX, UBE2D1, RTL5, ZSCAN2, CGGBP1, NREP, ZNF528, ZNF614, ZNF616, LUC7L3,
TAF9B, MEX3C, GPRASP3, ZNF559, ZNF337, NPEPPS, TCAF1, ZNF302, ARMCX1, CCNI, TCF12, GTF2IP4, CRNKL1, LMAN1, POLR3F, RNF38, ZNF567, EPX, PPP4R3A, ARK2C, MTMR4, ZKSCAN2, SEMA6D, ZNF559-ZNF177, AC074141.3,
RSPH14, TMSB4XP6, TAOK1, TARS3, ZNF181, CASC3, ZCCHC18, FBXO11, AC006449.1, AC006449.2, EIF4G2, ZNF83, INTS6L, SIRT1, PAK5, ZNF329, TP53BP1, SPIN4, RBBP6, RP11-420K14.3, DCTN4, RBM41, CHRNB4, DHX40, CCDC117,
RELCH, ZNF709, ZNF30, SMARCA5, ZNF582, ZNF700, PARP16, PHF6, PCDH19, AZIN1, ZNF22, TMEM121B, HNRNPK, AC006116.22, RNFT1, MAP2K4, MINDY2, GABPB1, CBFA2T2, RAD21, AC000041.8, PHF10, IPO5P1, ZNF207, PRKAR2B,
CD24, FAM217B, PAPOLA, SRSF10, NEXMIF, CNOT6, BNIP3P9, HIC2, RFPL3S, RPAIN, SRSF11, DACH1, RCN2, CRYZL1, ANP32A, FAN1, RP11-115N12.1, RP11-258C19.4, DCTN5, RBM25, ZNF266, SUMO2, IGDCC4, ARMCX5, RRAGB,
PYGO1, RP11-342A23.1, LL22NC03-80A10.6, UBE2Q2P2, RP11-437B10.1, KIAA0753, HNRNPH3, NOL4, CTC-559E9.13, ARPP19, ZNF730, GRK3, MKS1, CDK5R1, ZNF823, RANP4, MAGOH2P, NOL11, PRPF39, ZNF587, ZNF418, KIAA0408, ZNF671, ZNF334, RRN3P1
